Organism: Rattus norvegicus
Source: Gene Ontology annotations
Aspect: biological process
Evidence codes: IMP mutant phenotype

Genes annotated directly (1):
- Grin2a (glutamate ionotropic receptor NMDA type subunit 2A): involved in, IMP PMID:34233182

GO term: neurotransmitter receptor transport, plasma membrane to endosome
Vesicle-mediated transport of a neurotransmitter receptor vesicle from the plasma membrane to the endosome.
Identifier: GO:0099646
Parent terms: is a protein localization to endosome; is a plasma membrane to endosome transport; is a establishment of protein localization to organelle; is a neurotransmitter receptor transport
